Organism: Drosophila melanogaster
Source: FlyEnrichr library GO Biological Process 2018
Set type: genes annotated to a Gene Ontology biological process

Genes (36):
- CG11562 (uncharacterized protein)
- CG44194 (uncharacterized protein)
- Cox17 (Cytochrome c oxidase copper chaperone COX17)
- CG12895 (uncharacterized protein)
- ox (oxen)
- CG42496 (uncharacterized protein)
- Sdhaf3 (Succinate dehydrogenase assembly factor 3)
- CG5569 (uncharacterized protein)
- ND-B12 (NADH dehydrogenase (ubiquinone) B12 subunit)
- CG13018 (uncharacterized protein)
- Nubpl (NUBP iron-sulfur cluster assembly factor, mitochondrial)
- CG14483 (uncharacterized protein)
- CG11110 (uncharacterized protein)
- CG17726 (uncharacterized protein)
- ND-20 (NADH dehydrogenase (ubiquinone) 20 kDa subunit)
- bsf (bicoid stability factor)
- ND-18 (NADH dehydrogenase (ubiquinone) 18 kDa subunit)
- CG14757 (uncharacterized protein)
- Sirup (Starvation-upregulated protein)
- CIA30 (Complex I intermediate-associated protein, 30 kDa)
- ND-23 (NADH dehydrogenase (ubiquinone) 23 kDa subunit)
- CG15283 (uncharacterized protein)
- CG17996 (uncharacterized protein)
- UQCR-14 (Ubiquinol-cytochrome c reductase 14 kDa subunit)
- UQCR-14L (Ubiquinol-cytochrome c reductase 14 kDa subunit-like)
- CG7382 (uncharacterized protein)
- l(3)87Df (lethal (3) 87Df)
- CG3270 (uncharacterized protein)
- ND-20L (NADH dehydrogenase (ubiquinone) 20 kDa subunit-like)
- l(2)37Bb (lethal (2) 37Bb)
- sicily (severe impairment of CI with lengthened youth)
- CG9240 (uncharacterized protein)
- Ttc19 (Tetratricopeptide repeat domain 19)
- COX6B (Cytochrome c oxidase subunit 6B)
- CG34242 (uncharacterized protein)
- Surf1 (Surfeit 1)

Gene list: mitochondrial respiratory chain complex assembly (GO:0033108)
